GO term: UDP-galactose transmembrane transporter activity
Species: Bos taurus
Database: Gene Ontology annotations
Description: Enables the transfer of a UDP-galactose from one side of a membrane to the other. UDP-galactose is a substance composed of galactose in glycosidic linkage with uridine diphosphate.
Identifier: GO:0005459
Parent terms: is a pyrimidine nucleotide-sugar transmembrane transporter activity
Aspect: molecular function
Evidence codes: IBA biological aspect of ancestor; IEA electronic annotation

Genes annotated directly (3):
- SLC35A2 (solute carrier family 35 member A2): enables, IBA
- SLC35A3 (solute carrier family 35 member A3): enables, IEA; IBA
- SLC35B1 (solute carrier family 35 member B1): enables, IBA
